Organism: Homo sapiens
Source: miEAA, miRPathDB Reactome mature

microRNAs (2):
hsa-miR-16-5p, hsa-miR-760

microRNA set: rRNA modification in the nucleus and cytosol
